decreased memory-marker gamma-delta T cell number
Mus musculus, Mouse Genome Informatics, Mammalian Phenotype annotations of single-gene genotypes

reduction in the number of memory-marker gamma-delta T cells with a CD44+ CD62L- phenotype

Identifier: MP:0013417
Synonyms: reduced memory-marker gamma-delta T cell number
Parent terms: is a decreased gamma-delta T cell number; is a abnormal memory-marker gamma-delta T cell number

Genes whose perturbation gives this phenotype (3):
- Duoxa2 (dual oxidase maturation factor 2): Duoxa2<tm1b(KOMP)Wtsi>/Duoxa2<tm1b(KOMP)Wtsi>
- Arhgef1 (Rho guanine nucleotide exchange factor 1): Arhgef1<tm1a(EUCOMM)Wtsi>/Arhgef1<tm1a(EUCOMM)Wtsi>
- Cog6 (component of oligomeric golgi complex 6): Cog6<tm1a(EUCOMM)Wtsi>/Cog6<tm1a(EUCOMM)Wtsi>
